Organism: Mus musculus
Source: CellMarker 2.0
Tissue: Undefined
Condition: normal

Marker genes (3):
- Cd3e (CD3 antigen, epsilon polypeptide): reported as CD3; experiment (PMID 34253061)
- Cd4 (CD4 antigen): experiment (PMID 34253061)
- Ptprc (protein tyrosine phosphatase receptor type C): experiment (PMID 34253061)

Cell type: T helper(Th) cell, Undefined
Papers: Pneumococcal Extracellular Vesicles Modulate Host Immunity. mBio 2021 (PMID 34253061)
